Organism: Rattus norvegicus
Source: Rat Genome Database Pathway Ontology annotations
Evidence codes: ISO sequence orthology

Genes annotated directly: ISO from SMPDB (30):
Atp1a4 Drd1 Atp1b3 Pomc Grin2a Oprm1 Kcnip2 Kcnd2 Atp1a1 Cacna2d2 Htr1a Atp1b1 Slc6a3 Scn10a Atp1a3 Fxyd2 Atp1b2 Cacna1a Grin1 Slc6a2 Pcsk2 Atp1a2 Adra1a Cacnb1 Scn1b
Chrna4 Slc6a4 Atp1b4 Grin3a Chrnb2

Pathway: oxybuprocaine pharmacodynamics pathway
The pathway of oxybuprocaine-target interaction and of the biochemical or physiological responses to drug. Genetic variations can cause differences in the response of the organism to the drug.
Identifier: PW:0002541
Parent terms: is a oxybuprocaine drug pathway
